Organism: Homo sapiens
Source: Harmonizome dataset TargetScan Predicted Conserved microRNA Targets
Set type: microRNA
Association: target gene-microRNA associations predicted using conserved miRNA seed sequences
Measurement: association by computational motif search

Genes (93):
- CDKN2AIP (CDKN2A interacting protein)
- KNG1 (kininogen 1)
- EIF4G2 (eukaryotic translation initiation factor 4 gamma 2)
- PDK1 (pyruvate dehydrogenase kinase 1)
- HLCS (holocarboxylase synthetase)
- UBE2E3 (ubiquitin conjugating enzyme E2 E3)
- CCNB1 (cyclin B1)
- MTM1 (myotubularin 1)
- LPGAT1 (lysophosphatidylglycerol acyltransferase 1)
- SLC19A2 (solute carrier family 19 member 2)
- YARS1 (tyrosyl-tRNA synthetase 1)
- MAP3K2 (mitogen-activated protein kinase kinase kinase 2)
- PCGF5 (polycomb group ring finger 5)
- SLC20A1 (solute carrier family 20 member 1)
- ZBTB26 (zinc finger and BTB domain containing 26)
- DDX52 (DExD-box helicase 52)
- GDF6 (growth differentiation factor 6)
- ADGRL3 (adhesion G protein-coupled receptor L3)
- TNRC6B (trinucleotide repeat containing adaptor 6B)
- MTMR2 (myotubularin related protein 2)
- LIN28B (lin-28 RNA binding posttranscriptional regulator B)
- AAK1 (AP2 associated kinase 1)
- PXT1 (peroxisomal testis enriched protein 1)
- DNAJC30 (DnaJ heat shock protein family (Hsp40) member C30)
- TENM1 (teneurin transmembrane protein 1)
- LZTS3 (leucine zipper tumor suppressor family member 3)
- FIGNL2 (fidgetin like 2)
- ALG10B (ALG10 alpha-1,2-glucosyltransferase B)
- EDN1 (endothelin 1)
- PCDH17 (protocadherin 17)
- KLHL14 (kelch like family member 14)
- ZCCHC3 (zinc finger CCHC-type containing 3)
- RAPGEF5 (Rap guanine nucleotide exchange factor 5)
- PDE2A (phosphodiesterase 2A)
- FLT3LG (fms related receptor tyrosine kinase 3 ligand)
- HOMER2 (homer scaffold protein 2)
- WASL (WASP like actin nucleation promoting factor)
- CCNYL1 (cyclin Y like 1)
- FOXP2 (forkhead box P2)
- TXLNG (taxilin gamma)
- ELMOD2 (ELMO domain containing 2)
- UBE2Q1 (ubiquitin conjugating enzyme E2 Q1)
- HECW2 (HECT, C2 and WW domain containing E3 ubiquitin protein ligase 2)
- SCRT1 (scratch family transcriptional repressor 1)
- NHLRC1 (NHL repeat containing E3 ubiquitin protein ligase 1)
- IGF1R (insulin like growth factor 1 receptor)
- TOMM20 (translocase of outer mitochondrial membrane 20)
- LRRC8C (leucine rich repeat containing 8 VRAC subunit C)
- MBNL3 (muscleblind like splicing regulator 3)
- FOXF2 (forkhead box F2)
- EHMT1 (euchromatic histone lysine methyltransferase 1)
- LINGO2 (leucine rich repeat and Ig domain containing 2)
- MACF1 (microtubule actin crosslinking factor 1)
- HSPA5 (heat shock protein family A (Hsp70) member 5)
- FBXO32 (F-box protein 32)
- TBC1D15 (TBC1 domain family member 15)
- KATNAL1 (katanin catalytic subunit A1 like 1)
- MAP3K1 (mitogen-activated protein kinase kinase kinase 1)
- HTR2C (5-hydroxytryptamine receptor 2C)
- GPR173 (G protein-coupled receptor 173)
- EPX (eosinophil peroxidase)
- RIMOC1 (RAB7A interacting MON1-CCZ1 complex subunit 1)
- MATCAP1 (microtubule associated tyrosine carboxypeptidase 1)
- OLFM3 (olfactomedin 3)
- ADAMTS15 (ADAM metallopeptidase with thrombospondin type 1 motif 15)
- BAZ2B (bromodomain adjacent to zinc finger domain 2B)
- EDEM3 (ER degradation enhancing alpha-mannosidase like protein 3)
- ZFAND5 (zinc finger AN1-type containing 5)
- HTR1D (5-hydroxytryptamine receptor 1D)
- CACFD1 (calcium channel flower domain containing 1)
- IFNLR1 (interferon lambda receptor 1)
- PCGF3 (polycomb group ring finger 3)
- ARRB1 (arrestin beta 1)
- USP46 (ubiquitin specific peptidase 46)
- MYO10 (myosin X)
- ERBB4 (erb-b2 receptor tyrosine kinase 4)
- DCP1A (decapping mRNA 1A)
- H3-3B (H3.3 histone B)
- ARHGEF17 (Rho guanine nucleotide exchange factor 17)
- NFATC3 (nuclear factor of activated T cells 3)
- RAB39B (RAB39B, member RAS oncogene family)
- STRN (striatin)
- ZNF362 (zinc finger protein 362)
- ARFGEF2 (ARF guanine nucleotide exchange factor 2)
- INSR (insulin receptor)
- SH3GLB1 (SH3 domain containing GRB2 like, endophilin B1)
- RAPH1 (Ras association (RalGDS/AF-6) and pleckstrin homology domains 1)
- CUX1 (cut like homeobox 1)
- HYCC2 (hyccin PI4KA lipid kinase complex subunit 2)
- PITPNM3 (PITPNM family member 3)
- NFIA (nuclear factor I A)
- NFAT5 (nuclear factor of activated T cells 5)
- XYLT1 (xylosyltransferase 1)

Gene set: hsa-miR-3529
Link: http://www.targetscan.org/cgi-bin/targetscan/vert_70/targetscan.cgi?mirg=hsa-miR-3529
